# tRNA-type intron splice site recognition and cleavage

Organism: Gallus gallus
Source: Gene Ontology annotations
Aspect: biological process
Evidence codes: IBA biological aspect of ancestor; IEA electronic annotation

RNA processing that begins when the tertiary structure of a tRNA type intron is recognized, and ends when the endonucleolytic cleavage of the RNA at both the 5' and 3' splice sites occurs.

Genes annotated directly (4):
- TSEN15 (tRNA splicing endonuclease subunit 15): involved in, IEA
- CLP1 (cleavage and polyadenylation factor I subunit 1): involved in, IEA
- TSEN2 (tRNA splicing endonuclease subunit 2): involved in, IBA; IEA
- TSEN54 (tRNA splicing endonuclease subunit 54): involved in, IBA; IEA

Identifier: GO:0000379
Parent terms: is a RNA processing; part of tRNA splicing, via endonucleolytic cleavage and ligation
